# Hematopoietic stem cell, Fetal liver

Organism: Mus musculus
Source: CellMarker 2.0
Tissue: Fetal liver
Condition: normal

Marker genes (4):
- Cd27 (CD27 antigen): experiment (PMID 32690901)
- Gmfg (glia maturation factor, gamma): experiment (PMID 32690901)
- Ptprc (protein tyrosine phosphatase receptor type C): reported as Cd45; experiment (PMID 32690901)
- Kit (Kit proto-oncogene receptor tyrosine kinase): experiment (PMID 32690901)

Cell Ontology: CL:0000037
Papers: Comparative analysis of cell lineage differentiation during hepatogenesis in humans and mice at the single-cell transcriptome level. Cell research 2020 (PMID 32690901)
